Organism: Escherichia coli K-12
Source: Gene Ontology annotations
Aspect: molecular function
Evidence codes: IEA electronic annotation

Genes annotated directly (1):
- nirD: enables, IEA

Further genes annotated to more specific terms (1):
nirB

GO term: nitrite reductase [NAD(P)H] activity
Catalysis of the reaction: NH4+ + 3 NAD(P)+ + 2 H2O = nitrite + 3 NAD(P)H + 5 H+.
Identifier: GO:0008942
Parent terms: is a oxidoreductase activity, acting on other nitrogenous compounds as donors, with NAD or NADP as acceptor; is a nitrite reductase activity
Child terms with annotated genes: nitrite reductase (NADH) activity (2)
